Organism: Homo sapiens
Source: HGNC gene groups

Members (3):
- SMCR8 (SMCR8-C9orf72 complex subunit)
- WDR41 (WD repeat domain 41)
- C9orf72 (C9orf72-SMCR8 complex subunit)

Gene group: SWC tripartite complex
References: PMID:29995611, PMID:30442666, PMID:27617292.
Identifier: HGNC group 1695
